# negative regulation of fatty acid metabolic process

Organism: Gallus gallus
Source: Gene Ontology annotations
Aspect: biological process
Evidence codes: IEA electronic annotation

Any process that stops, prevents, or reduces the frequency, rate or extent of the chemical reactions and pathways involving fatty acids.

Genes annotated directly (1):
- NCOR1 (nuclear receptor corepressor 1): involved in, IEA

Further genes annotated to more specific terms (14):
ERLIN1, APPL2, UBR4, PIBF1, SOX9, ANGPTL4, RFWD2, SIRT1, ERLIN2, ACACB, DCAF5, SIRT4, BRCA1, WDTC1

Identifier: GO:0045922
Synonyms: down regulation of fatty acid metabolic process; down-regulation of fatty acid metabolic process; downregulation of fatty acid metabolic process; negative regulation of fatty acid metabolism
Parent terms: is a regulation of fatty acid metabolic process; is a negative regulation of lipid metabolic process; is a negative regulation of small molecule metabolic process
Regulates: negatively regulates fatty acid metabolic process
Child terms with annotated genes: negative regulation of fatty acid biosynthetic process (10); negative regulation of fatty acid oxidation (4)
